# LHX9 (LIM homeobox 9)

Organism: Homo sapiens
Source: GTRD 20.06
Method: at least one ChIP-seq meta-cluster of the factor in the promoter, -1000 to +100 bp from the transcription start site

Bound genes (1771):
SAE1, TMEM243, TMCC1, ADIPOR1, INPP5B, KDM5A, WARS1, B3GNT5, PAFAH2, MT-TL1, MT-TE, LINC03223, GULP1, ACVR1, SRI, LHFPL5, TIMM21, CISD1, ENSG00000280987, FRMD3, DUSP6, DNAH11, SEMA3B, ZW10, WDR62,
TBP, CACFD1, TEX26-AS2, MIR4477A, MCC, SRD5A3, AL451042.1, JUP, ENSG00000271002, GPR108, ENSG00000249898, ENSG00000224157, XKR9, DBF4B, LINC01970, AC011601.1, ITGAV, PPP1R37, GOLPH3L, LINC02331, MED19, MIR4645, ODAD2, MASP1, ENSG00000244167,
C1QTNF6, C9orf40, POLR3B, LOC101929566, LOC101928893, SNORA73B, LYSMD3, ENKUR, ENSG00000281311, Z99774.1, NEK7, AC008063.2, PLAAT3, ENSG00000183674, LINC02882, ENSG00000272617, MSI2, LINC02068, GUCY1B2, AC018521.7, SLC9A4, VARS2, KRTAP3-1, NDUFB3, AADAT,
RN7SL346P, ENSG00000267322, SMARCA4, KCNK1, ITGA2, LRRK1, MGAT5B, ENSG00000264920, LOC124904769, FUZ, PAPLN, FRRS1, CEP250, ASPSCR1, LINC01234, TIMM44, DCT, AL592295.4, TEX12, HRH1, PPP2R5B, ENSG00000253677, ENSG00000276991, RFFL, RNF169,
HIBADH, TMPRSS11F, FRMPD2, CLNK, UBB, MED29, PHLDB1, ENSG00000186301, ADD3-AS1, C2CD2L, NLN, ID2-AS1, NR2F2, SNORA50C, CCDC192, EIF3H, DNAAF3, CWC22, RAB3D, TADA2A, STXBP5-AS1, MTA3, BBS9, ADAMTSL5, ARHGEF37,
RELCH, IFNAR1, ENSG00000254027, AC022098.4, PNRC2, CECR3, PPP1R42, ARID4A, SNRPG, COX7B, NCEH1, PPP3CA, KLHL41, RCAN1, PSMA3-AS1, SNORD1C, TRMT44, B4GALT4, VPS37C, ENSG00000250634, SLU7, PSD3-AS1, ENSG00000257839, ENSG00000262001, SATB2-AS1,
RHOBTB2, EHMT2, CLPP, PDGFC, COTL1, KRTAP4-9, PALB2, BNIP2, LINC00484, H2AC6, WDR1, ENSG00000243280, DCTN5, SLX4IP, COQ10B, PLA2G4E-AS1, ENSG00000235354, MIR6797, NCAPD2, GSR, CPOX, NGEF, UBAP1, TDRKH, GIRGL,
LGALSL, RNU6-266P, ENSG00000188280, ADD1, ALDH1A2, ZNF235, IGF2BP3, DMKN, PHACTR4, TANK, ENSG00000177337, TRIM11-AS1, LINC02343, AFMID, LINC00682, CRYGS, CAP1, EIF3E, AC009509.2, ALDH3A2, SLC71A3P, RSPO2, ENSG00000280351, H2BC5, LINC02292,
UBE2D3, MYCBP, SLC38A10, ZNF263, C1orf226, Y_RNA, RBM48, COG8, ENSG00000257303, TRBV14, LOC124900553, SPOCD1, GPR180, CXADR, CLIP4, ENSG00000235237, NOP10, UTP3, PCGF6, PTPRH, PHLPP1, ENSG00000260475, FADS1, GTF3C5, NME1-NME2,
BLID, RNF220, CREB5, AL353651.1, ZNF146, ZSCAN31, AP1AR, PREB, MRPL51, ENSG00000273062, ENSG00000236643, PPP4R3B, AL360268.1, BTRC, ZNHIT1, LINC00910, CCT8, PUM1, SAXO6, ENSG00000228065, ZNF195, ENSG00000247844, GBP3, PCLAF, ENSG00000156273,
CYP2R1, TMX2-CTNND1, ZNF281, MEF2C, CENPT, ARHGAP18, LINC02261, PGBD4, ARB2A, CPEB2, UTRN, ENSG00000275592, ZBTB11, VPS50, LLGL2, UBALD2, MT-TP, FZR1, EIF3D, SCNN1A, DKK4, ENSG00000267174, RASL11A, INPP4B, LOC124900179,
MIR1289-1, IL1RAP, H2BC13, TMEM53, CCDC142, SULT2B1, IFRD1, CLASP1, ZMYND8, ADCY7, PARS2, JTBP1, HDAC4, LOC124900361, ENSG00000226803, PEAK1, ALG10, KPNA4, KBTBD2, ZSWIM3, GCNT2P1, ENSG00000234569, EIF2B4, PRR11, AC074050.2,
EHD1, LEKR1, RPS19, C22orf39, ATP5F1B, ENSG00000226652, AKAP1, CEP112, BCL6, H2BC20P, ENSG00000255951, SLC35F2, MIR4682, DAD1, CFI, LINC00609, SNRPA1, ANKH, SDCCAG8, LINC02098, ENSG00000215154, FRG1-DT, ATP6V1FP2, GIN1, ENSG00000234789,
ENSG00000245750, AC009486.1, ARAP2, CHD2, ALKBH7, SPRED1, RBBP5, DNMBP, CD44, SPTY2D1, AC015802.4, LINC03040, HMG20A, REXO1, ENSG00000281126, PIERCE2, COX6C, CRYGC, TCERG1, SMC4, TOX4, CAB39L, PNN, SHB, PLPP3,
SERAC1, IFT80, SNCAIP-AS3, CASC11, AC123595.1, TIAM1, MNT, ITSN1, LINC03033, ANKRD55-AS1, DDX47, ENSG00000227036, NSUN4, AC113418.1, PCLO, CEP63, SFN, NECTIN2P1, P2RX6, LOC100505782, IMMT, ELOC, AMZ2P1, USP44, ENSG00000255443,
SLC25A25, SERBP1, MCU, RNF44, ABHD12, TBC1D10B, RBM20, BZW2, ZC2HC1C, DYRK4, ZNF225-AS1, LOC124904795, OSBP, PNPO, ADAMTS17, EFCAB11, ENSG00000242154, UFD1-AS1, IL1R1, TEDC1, PSCA, AC016831.1, BCL2L2, RBM14-RBM4, WEE2P1,
ABT1, FDXR, AFF1, PPFIBP1, GATA2, TLE3, RHOBTB3, MTCO3P12, ELP5, RAB5B, AIRIM, SNORD104, AC015795.1, MSX2, CXXC1, HARS1, ARID1A, EIF4A3, CTHRC1, SRSF2, GTF3C2, GRID1-AS2, FANCD2, MIGA2, ATP5PF,
SCD, ADGRF4, ENSG00000224063, ARL16, ADGRF1, CDIN1, HARS2, MGP, OGA, SKA2, IFI6, SGPP1, TBCD, FNDC3A, MT-RNR2, ZNF770, ENSG00000272195, NME1, AL117335.1, PEX1, EML1, MIR4755, EPB41L2, LYRM7, NCOA2,
CYP1B1-AS1, NCOR2, SH3GLB2, MT-TT, WDR19, MAP2K5, STPG1, ENSG00000234811, GEM, CYP20A1, ISOC2, TRIM24, ACOT8, MLEC, LINC00358, PTBP1, MIR4650-2, ENSG00000249776, COL4A5, ID2, CSGALNACT1-AS1, GNPNAT1, POLR1HASP, ENSG00000279815, BAHCC1,
INO80C, TATDN1, EML2, TFDP2, SMUG1, ENSG00000224260, AL355297.2, ENSG00000255139, RNU6-969P, LINC00941, KRTAP1-3, ENSG00000232298, CRTC2, AC087190.2, PECR, THAP7, MSANTD4, ENSG00000254554, UBE2R2-AS1, SMARCD3, WWP1, KRTAP3-3, KAT6B, RGS9, FZD2,
ENSG00000254842, ELMOD3, ELP3, KATNB1, VIPAS39, SNAI3, FGL1, U2SURP, POU2F1, EMG1, AL138760.1, PRCP, CRYZ, DARS2, MTFR2, NEXN-AS1, ENSG00000224727, LINC01363, MTHFD1L, SFPQ, ALDOA, PRPF19, ENSG00000224671, ACOX3, PCNX4,
DCBLD2, ZNF225, OTUD4, KIAA0513, ARHGEF28, CCT6B, COPE, SF1, HOXA7, SEC24A, BTNL12P, EHBP1, EIF2AK3-DT, HEXIM2, GNA12, RBIS, PCDH7, KMO, RAB11B, RNU6-433P, MBD1, DENND3, LINS1, NPIPB8, ACAA1,
MYH9-DT, PSEN1, ZNF558, CCNT1, TMEM41B, RN7SKP241, AC125494.1, FBXO34, PSMB7, PLEKHH3, TK1, ENSG00000239899, HMGA2, TBC1D10A, LINC02739, HEATR1, MCCC2, MIATNB, EIF1, CTH, MACC1, TYW3, HELZ, ENSG00000241907, UTS2B,
TPGS1, MIR4676, ING1, AC244250.1, GORAB-AS1, PIK3C2A, SORBS1, CRTAP, SLC16A1, RRAS, PBX2, ENSG00000259641, DSCAML1, ALDH1A3-AS1, RAB7A, SNHG10, AC011498.1, CD274, RNU5E-1, CDC42EP3, ENSG00000255159, SEMA3A, ENSG00000255968, MPRIP, RHEB,
SGMS2, COPS4, HLCS, ABI2, SNX17, LINC01303, PARN, BCL2L15, SAMD4A, UBP1, BMP4, SLC39A6, LINC01089, LRBA, ENSG00000223669, AL691403.2, FSTL4, ZNRF1, NEK10, ZFHX4, RPS14, CCN2, IQCH-AS1, NUP35, ENSG00000228242,
BDH1, ENSG00000234494, PRECSIT, ENSG00000241456, ZCCHC7, METTL6, DCK, RTN4, PHB2, PUS7L, RAB2B, PLEKHM1, CDKN2C, ADGRG6, APH1A, KLHDC8B, ENSG00000250910, LOC124900275, DENND2B, STPG4, FBXL19, EIF2AK3, FLG-AS1, MRTFA, PNP,
ENSG00000237879, SNORD114-28, CDK19, RPS6KA1, TDRD3, KIFC3, SLC22A5, ENSG00000144785, AC084346.1, TMC5, AKAP9, PLPP5, MAN1C1, CUEDC2, GRWD1, SHF, LIMCH1, SLC25A37, USF1, ENC1, ZNF251, MT-ND1, MFSD11, CTNNBIP1, BRD2,
VPS45, ENSG00000261348, DNAJB5, LINC01589, ENSG00000259053, MACF1, ST8SIA6, FBXO15, RNA5SP429, LINC01426, PFKM, KLF14, SMAGP, ZNF749, ZNHIT3, PFKFB2, HDGFL2, OVOL1-AS1, AL049794.2, RTTN, NF2, FABP5, GSN, OTUB2, LHB,
CSNK1A1, LINC02901, ENSG00000234784, LOC388282, PRPSAP1, AL050403.2, USP38, GPR3, ENSG00000275038, SZRD1, TMED7, CHCHD5, RABEPK, NIP7, STAP2, PSMD8, LOC389602, WDR25, ENSG00000272894, TARS1, ENSG00000258665, ZNF227, CARD10, TBC1D9, ARL14,
H3C4, P4HB, TRIP10, RPL17-C18orf32, COPS7A, ANAPC11, LEMD2, ARAP2-AS1, AIG1, SNORD42B, AC007998.4, AL033384.1, NEBL, PACS1, SNORD13, ZFP62, LYPLAL1, PDP1, MIR4799, USE1, PIK3R1, SRSF8, RTN4IP1, PRRG2, TMEM106A,
AP000864.1, ZNF175, COX16, AL357127.1, RPL23A, ENSG00000260526, DTX4, CLK3, SPATS2L, GTF2H4, UNC13B, ENSG00000219993, PARD3, DHX8, AC087623.3, TXNRD2, OPA3, EVI5L, ENSG00000278773, GPR156, CREBRF, MYL11, COX6A1, AC124944.1, CPVL,
RN7SL208P, MDGA1, ERAP1, FBXO46, RAI14, WDPCP, ENSG00000273217, RPS24P12, ITGA1, ENSG00000264545, AC010997.3, TMEM205, HCG25, ENSG00000223745, CFAP69, ZNF304, OPA1, POLG, ATF6, CFL1, SNHG25, WIPF2, FANCM, NFYA, RAB11B-AS1,
GOT1, LINC01275, VPS41, ZNF669, MIR22HG, HLA-DRA, ENSG00000253669, GINM1, ATP5IF1, ELF3, SELENOK, TUBA3FP, FRMD6, ZNF565, SUGP1, PYM1, CDK12, AC132872.1, LTBP1, CSTF2T, SMTN, KIF14, NCF4-AS1, PLEKHA6, ENSG00000272921,
RNU6-784P, AC013451.2, ENSG00000197099, POLR3A, TNRC18, ENSG00000249773, BAZ2B, RNU6-97P, ENSG00000265794, MIR4466, DDX49, ELP2, TMEM245, RMC1, HBP1, PHTF2, SNRPB, ABCC3, GRK6, ASNS, CUEDC1, SYTL2, THAP1, KIAA1217, PGLYRP2,
FBXL2, ARL8B, GALNT5, DDX10, LDHA, H2AC4, ENSG00000260443, LAPTM4A, KRTAP2-4, BNIP1, ENSG00000241383, AZI2, PSMC1, VPS25, RLBP1, RMND5A, RAB33B, POLL, PXN, ARMH1, MYC, IGF2BP2, AC027307.1, AC068196.1, TMT1A,
AGPAT4, ACOX2, MYPN, APOO, AL136298.1, ENSG00000283156, AL161937.1, C4orf36, MUCL1, H3C10, VPS39, ELF1, CTSB, HNRNPU, RNF10, PCNX4-DT, ZFX, SLC41A2, SNORD43, ENSG00000283485, PGK1, PCYOX1L, HMGA1, ENSG00000248807, GPATCH2,
KPNA1, PCAT19, AP000781.1, LARP4, AC104506.1, ZC3H6, WASHC3, AC004069.1, TNKS2-DT, SCO1, PALLD, KIAA0319, MKLN1-AS, ENSG00000255292, ABCA15P, DRAM2, GABPA, POLG-DT, H2BC26, GLIDR, RNF125, H2AC25, ATG2A, YARS2, DUSP23,
LINC02458, A1CF, ENSG00000275359, ERP27, SIN3B, CEBPZOS, HYCC2, RNY3, ENSG00000259315, LURAP1L-AS1, MT-ND6, TFB1M, ENSG00000279320, CLEC16A, ENSG00000257649, DPCD, ZNF713, CCT6A, EIF3F, CDCA7L, DCTN1, EFCAB5, ENSG00000261002, AC055811.1, ENSG00000251537,
STAMBP, GALNS, KRT23, TLR1, TXK, ACACA, LOC105370185, PTPN6, LINC02985, DKK1, CLCC1, MCRS1, NKX3-2, TEPSIN, CCDC159, AL669970.2, CNOT12, MIR4999, DEAF1, LINC01111, ACYP2, SKIDA1, ABCA6, RNF43, ATP5MC1,
CRPPA, CD83P1, GOSR2, WWTR1, PPID, CENPL, LIX1, VWA7, ENSG00000255104, GOLGB1, MIR7-2, TMEM60, KIF1B, TASP1, DNER, TMED10, ZFHX3, PRR14, SEL1L, MMS22L, CD68, CFDP1, ZMAT2, ANAPC15, SUPT4H1,
TOMM40L, WSB2, KCNJ13, GLI2, RBM4, CAPN3, PCGF1, COX7A2, NOL6, CASP6, CHP1, ENSG00000234142, GSN-AS1, MIR100HG, CS, FOXA3, CXCL8, MVB12A, LINC01895, AC078820.1, TMX2, PRKCE, IGLV3-19, AC073530.1, LOC105373888,
SESN2, SEPTIN7P1, METTL17, DPAGT1, TXNRD1, MMP1, LINC00460, SLC20A2, SUPT7L, MDH1, SAMD13, MRPS33, GLIPR1L2, TNK2, CEP78, STK10, TEX15, DLG2, NT5DC3, BAX, TPM1, GAS7, COL4A6, CCDC59, ENSG00000234076,
CSNK1E, AHCYL2, CAPNS1, RPL5P11, SMPD4BP, ENSG00000260650, DLG1, ENAH, RPN2, GBA1, MYO10, AD000671.3, HSPA1B, GAR1, SULT6B1, FAF1, TRIB3, CNTN2, CDKAL1, RFX1, EEF1A1, ENSG00000267737, GEMIN8, ZNF286A, HAT1,
ENSG00000214111, LRRC51, COMMD4, TTF2, RTKN, AC005256.1, TDRKH-AS1, HOXC-AS1, MTAP, AKAP13, NFATC2IP, SPPL2B, SCP2, QRSL1, NDUFAF8, SDHAP2, FKBP3, BAALC, AC087623.1, PRKAR1A, CNTD1, TK2, ENSG00000269038, SHROOM3, ATOSA,
TPD52L1, GRHL3, SHROOM2, TMC1, VEZF1, AC068831.6, MAPK8, PPIP5K2, MTMR4, DEGS1, ENSG00000272721, RRAGC-DT, EMC7, GTPBP1, COA3, BAZ1A, CREBL2, COX6CP7, CENPF, HOXB8, PAM, CCDC149, S100A10, ENSG00000262099, SETD5,
MZT2A, GIGYF2, ZFAND6, TUBGCP3, AGR2, RUFY3, MIR1206, ZNF267, HOXA9, ENSG00000240790, ENSG00000249572, HPGD, ARHGAP32, ENSG00000251003, SNRPA1-DT, VPS33B, ALG9, ANXA2, LINC01350, PATJ, FRYL, SCOC, RERE, GJC1, YIPF4,
EIF4E, CYBRD1, NDUFB9, RNF181, TPM4, PSMC2, ENSG00000256083, PSMB5, ENSG00000234678, RPL22L1, GOLM1, POU2F3, MFSD12, ENSG00000230457, TRAPPC9, EBP, ETV5, HPF1, PFDN4, VPS35L, SP2, ZDHHC1, NAIF1, GEMIN2, METTL25,
HIVEP3, MKRN2OS, CORO2A, CAPS2, AC016700.3, DERL1, PFN2, LOC124901508, ZNG1E, MAU2, CA13, FNIP1, LIN37, ZSCAN9, DUSP7, AL691482.3, TM9SF4, FZD6, CCNG2, TMEM123, LUCAT1, ENSG00000224897, NDUFAF1, ENSG00000279962, FNIP2,
ACSS2, FBXW7, PHLDA1, SLC25A32, ENSG00000257052, ELOBP4, KCNAB1, SCUBE1-AS1, EHD4, NRDC, LRRC23, KDM1A, TMEM127, SAMD11, ZNF608, DBR1, CNPY2, SLC9A1, GPR107, ENSG00000253822, ZFYVE26, EMC4, KBTBD11, CTDNEP1, TMEM67,
AOPEP, NFYC, AC005837.4, SLC25A44, CIDECP1, ABR, RPL3, LRRC58, NFIB-AS1, TUBA1C, ALKBH5, ENSG00000250519, YJU2, CCND1, STK3, ENSG00000268889, RPUSD2, FHL1, C15orf61, LINC02205, RN7SL329P, H3C12, ADNP, LINC02288, AL161640.1,
ENSG00000229473, TMEM126B, TLR6, GPRC5B, LDAH, GLO1, SBDSP1, Metazoa_SRP, TTC23, FLAD1, LOC124905119, IPMK, ING4, RALGAPB, APBA1, DHX38, AC090692.1, SAP30BP-AS1, CDK5RAP2, ENSG00000228015, PPP6R3, TPM3, ENSG00000262633, LINC02944, AC106037.3,
ECHDC1, GBE1, AC093424.1, PRR13, CROCCP2, ENSG00000241143, TCF7L2, GBA1LP, AL021578.1, KHSRP, ZMIZ1, CREM, AC009309.1, PCBP1-AS1, ANKRD28, ENSG00000271430, TYW1B, ARID1B, UCA1, ARMH4, KRT80, HGS, RNU6-107P, SPATS2, PALMD,
ITGB5, CLEC4OP, TTC31, KDSR, DLG5, TMED7-TICAM2, SNHG32, EXTL2, BIRC3, SCAF1, LINC01411, DEXI, FAM47E, EGFR, EAF1, GANAB, LOC124902629, AC100791.2, ATP6V1D, IMP4, ENSG00000262879, ENSG00000111780, ECSIT, CENATAC, NAMPT,
GAR1-DT, RPL7AP82, MALSU1, ANKRD54, ZBTB20, AC008734.2, COQ5, ABLIM1, WBP2, RBM47, BPIFC, INTS10, DCTN4, LINC01392, ALDH18A1, AC092112.1, KPNA2, UBTF, AL449266.1, IRS2, CSNK1G1, DNAJB12, DNAJC1, ENSG00000249116, MPND,
SLC11A2, ENSG00000249207, LY6G5C, RN7SL635P, TOMM40, MAGIX, EMG1-1, VPS36, GRAMD2B, COPZ1, SNORD48, TESK2, NUTM1, ADAMTS7P4, URGCP, FBXO34-AS1, GATAD2B, ENSG00000279022, RNU7-59P, ATF3, BST2, ADAR, PAF1, ENSG00000203321, FBXO16,
AL162431.1, NUMA1, SLC4A3, ENSG00000223734, LINC01132, TMEM70, CCDC33-AS1, ENSG00000214826, ARHGAP10, YOD1, FGD5-AS1, FCSK, NET1, METTL13, TMEM222, FRMD4A, NGDN, DENR, RNU4-1, FDPS, DEFB104A, VDAC2, ADM, DHX30, NIFK-AS1,
EIF2B5, NFATC4, RETSAT, HSPB1, RBM39, N4BP2L2, ANAPC13, ACP3, AC120349.1, FGD6, TRIP4, TPRG1, RNU4-18P, SSR1, MAP3K9, ENSG00000227702, RUVBL1, RPSAP52, GBP5, ENSG00000226580, KRT8, MIR3617, LINC00513, SAPCD2, ENSG00000239332,
FOXN3, USP54, SLC4A7, TTC39C, SLC25A28, CEP76, CEP120, TGFBR2, DSC2, RIOK2, SLC18B1, MFSD6, PSMB1, ANKRD17, GNAI2, XPNPEP1, GRHL2, PANK2, HIST1H3B, ASCC1, DERA, TTLL6, PIH1D1, ENSG00000261202, ALOX12P2,
CYB5B, JMJD1C, SLC4A1AP, ENSG00000245330, LIMA1, PCM1, ENSG00000280265, RPL6, DST, SATB2, SLC35B1, ENSG00000275414, RPL17, CYREN, LINC02243, MSANTD2, S100A11, ACTR1A, MIR320C1, AC002310.2, YAP1, ZNF688, DPF3, TDP1, ENSG00000230021,
TBC1D30, ABCA4, LARS1, MIOS, HMGA2-AS1, ARL17A, AC123595.2, ABCA7, MIR3165, STAT3, EXPH5, C5orf46, TACO1, SSR3, CLCN3, AHSA1, ENSG00000270842, SMAD7, CD70, CCDC174, MYH9, TUT1, VPS33B-DT, NOSIP, NBR2,
LYPLAL1-DT, CBX5, SCTR-AS1, PUM3, FBXO5, BRCA1, PNPT1, AC005786.2, HOXC9, ECE1, MIR2113HG, PMAIP1, ASPH, ANKRD44, SP1, HAPSTR1, PCID2, FAP, SNORD118, PLOD3, SYMPK, PRKCH, CFLAR-AS1, RBM14, FAM111B,
H2AC13, LYPD1, PPIL3, ENSG00000221562, MDC1, DCAF13, CSDE1, FOXL1, CYTH1, TNRC6B, HIRA, ENSG00000269514, C10orf55, AL137078.2, LATS1, MKKS, ID3, LOC101927344, PRNP, GLRX5, TMEM126A, ENSG00000257497, HGSNAT, MSTO1, MPDU1-AS1,
ENSG00000266304, SPOP, SNORD114-22, TRAV8-3, GSAP, KRTAP2-3, TRMT1, PIM1, STRA6, ENY2, ENSG00000231188, ENSG00000253618, GOT1-DT, NUDCD1, FRG1, PDCL, EIPR1, ZNF524, DNAJB5-DT, ETFBKMT, LOC105373496, ENSG00000253552, THBS4, RBM25, ENSG00000257379,
HMGB2, XPO6, PBX1, ENTREP2, MAT2B, RGS20, CHN2, ENSG00000245526, DDX39B, PORCN, ZNF738, TTI2, CUX1, VOPP1, MICU2, KLHL25P1, CDCA2, PDIA3, ENSG00000263917, ZNF555, SPRED2, ENSG00000267452, ENSG00000186184, ATF6-DT, MIR615,
ENSG00000243402, ENSG00000279584, AC074286.1, SMIM12, FIZ1, CASP4, SMG8, BCAS2, ENSG00000259059, GDF5, PFDN5, RAB11A, VMP1, OIP5-AS1, AL138831.2, EMC9, DNAJB6, AC083843.2, NDST3, LINC02547, LOC124904154, ATG10, ENSG00000261886, MAP1S, DHX16,
OXR1, ENSG00000235497, INTU, CNOT3, ENSG00000260905, DHX33, ENSG00000267375, ENSG00000214106, HDAC4-AS1, GBF1, COPS3, UPP2, STX18, USP1, FBF1, NXN, TIPARP, YPEL5, CEPT1, SBF2, HMGN1P33, STOX2, SPG11, C2CD3, LOC124908064,
ELL2, GUCY2GP, DGKA, PHB1, AP000757.2, DARS1-AS1, WWOX, WFDC10B, DRD2, SAP30BP, CDC23, IL38, TRAF3IP2, SLC26A7, TRAPPC2L, PMEL, LSM5, ATP2C1, LINC02577, GTF3C2-AS2, OIP5, EDRF1-DT, PRPF40B, MRPL24, RPL21P122,
KRT15, SEMA6A, SMAD1, ANK1, ENSG00000250195, SNRPC, MTX3, POLR1H, RIC8B, OARD1, KCNIP2-AS1, CACYBP, VMA22, NUSAP1, SH3PXD2A-AS1, CDH26, GALM, LINC02541, AC022784.6, NEDD4L, MPP4, AC009127.1, ENSG00000244300, ENSG00000279322, S100A2,
ENSG00000205794, MITD1, NR0B2, SND1, TMEM167A, FOXO4, RBBP8, TCF12, ENSG00000228918, PLXNA4, AC062015.1, CALM2, USP2, TBC1D22A, ARNT, COIL, ENSG00000228481, H2AC11, DGUOK-AS1, NR2E3, OR12D3, SYNE2, NDEL1, LOC100131496, MGST1,
LINC00323, IRAK4, ENSG00000255508, FADS2, TXNL4B, SLC7A8, BISPR, CYLD-AS1, CRYBG1, ENSG00000224505, DDX60L, C1RL, RN7SL606P, TLX3, EVA1C, LOC124902815, CPLX2, H2BC4, ENSG00000146147, IRX4, AL592431.1, ABL2, RHOF, FEZ2, ANKRD40,
CD6, DENND4A, MT-TV, RNF214, CEP97, AC126696.1, NIF3L1, SNORD84, KTN1, VCP, TLK2, RPS24, CNOT1, HABP2, ARL14EPL, LY6K, IWS1, STAT2, RECQL5, ENSG00000229345, YJU2B
